# Giant axonal neuropathy

Organism: Homo sapiens
Source: Orphanet rare diseases and associated genes

Giant axonal neuropathy (GAN) is a severe, slowly progressive neurodegenerative disorder characterized by progressive motor and sensory peripheral neuropathy, central nervous system involvement (including pyramidal and cerebellar signs), and characteristic kinky hair in most cases.

Associated genes (1):
- GAN (gigaxonin): disease-causing germline mutation(s), PMID:20301315

Identifier: ORPHA:643
Parent terms: is a Genetic peripheral neuropathy; is a Rare syndromic intellectual disability without multiple congenital anomalies/dysmorphic syndrome
